microRNA set: phosphatase activator activity (GO:0019211)
Species: Rattus norvegicus
Database: miEAA, GO Annotations indirect mature

microRNAs (5):
- rno-miR-24-3p
- rno-miR-350
- rno-miR-494-3p
- rno-miR-503-5p
- rno-miR-99a-5p
